Organism: Macaca mulatta
Source: Gene Ontology annotations
Aspect: biological process
Evidence codes: IEA electronic annotation

Genes annotated directly (1):
- TTN (titin): involved in, IEA

GO term: skeletal muscle myosin thick filament assembly
The aggregation, arrangement and bonding together of proteins to form the myosin-based thick filaments of myofibrils in skeletal muscle.
Identifier: GO:0030241
Parent terms: is a striated muscle myosin thick filament assembly; part of skeletal myofibril assembly
